Organism: Xenopus laevis
Source: Gene Ontology annotations
Aspect: biological process
Evidence codes: IEA electronic annotation; ISS sequence or structural similarity

Genes annotated directly (5):
- farsb.L: acts upstream of or within, IEA
- fars2.L: acts upstream of or within, IEA
- lrrc47.L (leucine rich repeat containing 47 L homeolog): acts upstream of or within, IEA
- farsa.S: acts upstream of or within, IEA; ISS
- farsa.L: acts upstream of or within, IEA; ISS

GO term: phenylalanyl-tRNA aminoacylation
The process of coupling phenylalanine to phenylalanyl-tRNA, catalyzed by phenylalanyl-tRNA synthetase. The phenylalanyl-tRNA synthetase is a class-II synthetase. However, unlike other class II enzymes, The activated amino acid is transferred to the 2'-OH group of a phenylalanine-accepting tRNA. The 2'-O-aminoacyl-tRNA will ultimately migrate to the 3' position via transesterification.
Identifier: GO:0006432
Parent terms: is a tRNA aminoacylation for protein translation
